Organism: Homo sapiens
Source: ChEA3 tissue library, prostate
Content: genes co-expressed with the factor in samples of this tissue

Co-expressed genes (300):
CTRC, BCL2L15, SNIP1, MCOLN2, RAB42, CA6, MASP2, DFFB, SPAG17, SPATA1, MDS2, FAM110D, SLC25A34, CCDC17, CCDC163, DDX11L9, AGMAT, AKR7L, TSLIG1, GPR61, KCNA3, DRAXIN, ST7L, RP11-767N6.2, RP11-570L14.1,
SMIM12, TSSK3, SYDE2, RPS15AP10, DCDC2B, DYNLT4, RP11-58A11.2, CIROZ, GFI1, ZFP69, SLC30A2, FAAHP1, PLPPR4, KCNA2, CPLANE2, RP5-1052I5.2, PYHIN1, SLC35E2A, BMP8A, RSPO1, IL23R, ERICH3, RP11-490K7.4, CD101, COL24A1,
DNAI4, ELOCP19, TLCD4-RWDD3, ARMH1, RHBG, ANKRD13C-DT, PAFAH2, ZMYM6, FPGT-TNNI3K, RHBDL2, CFAP276, C1QTNF12, LURAP1, RBP7, RP11-345P4.6, CORT, S100PBP, GPR157, TFAP2E, PPM1J, RP11-486B10.4, TNNI3K, PTPN22, SYT6, SMIM1,
PLA2G5, INPP5B, RP11-244H3.4, AP003068.18, TEKT2, ZNF683, ANO7L1, FTH1P1, CSMD2, EFCAB7, EXTL1, SLC66A1, CFAP107, TMEM234, TMIGD3, FAM229A, TAL1, ZSCAN20, SLC1A7, CFAP299, WNT4, AUNIP, PLA2G2D, KB-1980E6.2, FBXO48,
ADORA3, GPATCH3, C1orf50, TEX38, MORN1, SLC5A9, RP4-635E18.9, FAM167B, RP5-864K19.6, ZNF691, ZMYND12, RHD, ZFP69B, RHCE, NPPA, STPG1, SLC16A4, MKNK1, RP4-740C4.5, UBXN10, IAPP, AP4B1, RP11-231P20.2, SEPTIN14, BEST4,
ST6GALNAC3, KIF17, SLC24A2, CCL16, CALML6, GIPC2, NSUN4, GPX7, OPRD1, C1orf52, CENPS-CORT, ST8SIA5, DIRAS3, MED18, TMEM53, SLC45A1, AKR7A3, ZSWIM5, HCRTR1, ATXN7L2, CFAP57, GJA9, PERM1, CYB561D1, EXO5,
C1orf162, TRIM62, SHISAL2A, DNAJC16, XKR8, OXCT2, ZYG11A, CCDC28B, IQCC, DENND2D, ST3GAL3, DHDDS, AC090154.1, TNFRSF9, TRNAU1AP, MAS1, DMBX1, LCK, SLFNL1, TBX15, DISP3, AMIGO1, SVBP, AC008759.1, GPN2,
TCEANC2, CC2D1B, PHTF1, MMEL1, PRDM16, NMNAT1, MECR, TAFA3, NCMAP, DIO1, PODNL1, PARS2, PLA2G2C, TNFRSF8, TRMT13, CYP4Z1, GBP5, PPIEL, MTF2, EVA1B, SYPL2, CHD5, TEX46, AK5, BEND5,
UQCRHL, FAM76A, TP73, ATG4C, CCDC24, GPR3, KTI12, CLCC1, CD58, CD2, BMP8B, MTMR9LP, CD160, RBMXL1, C1orf216, FNDC5, MUTYH, OSCP1, SPATA21, CASP9, FOXO6, ZNF215, CASS4, HDIP1, IL12RB2,
PDIK1L, HES5, E2F2, TAS1R3, EPHX4, MYCL, STXBP3, HTR1D, CNR2, CTD-2206N4.4, TRIM45, HPCA, UBL4B, TOE1, FRRS1, RWDD3, AMY2B, EYA3, RUNX3, VTCN1, SPATA6, ZBTB40, SLC22A15, MTF1, KLHL27,
CFAP74, MOB3C, S1PR1, FCGR1BP, WARS2, KAZN, GRIK3, MOGAT3, RASGRP4, ZBTB48, C1orf159, RP11-44F14.1, TMPRSS11B, RP11-465B22.3, FAM169BP, ANKRD65, CZIB, IFNLR1, CIMIP5, MCOLN3, FHL3, SCNN1D, SPOCD1, FOXD2, GSDMA,
KCNG4, TTC22, BDKRB1, DRAM2, TMEM167B, KANK4, ZNF684, ZBTB17, GJA4, LLNLF-173C4.2, KCNAB2, GPBP1L1, ABCA4, NECAP2, GFAP, IARS2P1, FBXO42, LDLRAD2, GABRD, LAPTM5, DCLRE1B, DDX20, FGGY, LZIC, CEPT1

Transcription factor: GMEB1 (glucocorticoid modulatory element binding protein 1)
